Organism: Saccharomyces cerevisiae S288C
Source: Alliance of Genome Resources disease annotations
Evidence codes: IEA electronic annotation

Associated genes (3):
- CTA1 (catalase A): implicated via orthology, IEA based on Cat (Dme)
- CTT1 (catalase T): implicated via orthology, IEA based on Cat (Dme)
- GLR1 (glutathione-disulfide reductase GLR1): marker via orthology, IEA based on Gsr (Rno)

Further genes annotated to more specific terms (1):
- GEF1 (Gef1p)

Disease: nephrolithiasis
A kidney disease characterized by the formation of stoney concentrations in the kidneys.
Identifier: DOID:585
Synonyms: calcium oxalate urolithiasis; calculus of kidney and ureter; stone - kidney/ureter; UAN
Parent terms: is a urolithiasis; is a kidney disease
Child terms with annotated genes: Dent disease (1); calcium oxalate nephrolithiasis (1)
